# negative regulation of extrinsic apoptotic signaling pathway

Organism: Macaca mulatta
Source: Gene Ontology annotations
Aspect: biological process
Evidence codes: IBA biological aspect of ancestor; IEA electronic annotation; ISS sequence or structural similarity

Any process that stops, prevents or reduces the frequency, rate or extent of extrinsic apoptotic signaling pathway.

Genes annotated directly (4):
- AR (androgen receptor): acts upstream of, ISS
- LGALS3 (galectin 3): involved in, IBA; IEA
- NOL3 (nucleolar protein 3): involved in, IBA; IEA
- SRC (SRC proto-oncogene, non-receptor tyrosine kinase): involved in, IEA; IBA

Genes annotated directly: involved in, IEA (19):
RELA ACVR1 TNFAIP3 RIPK1 SH3RF1 BIRC6 ITGAV PARK7 TGFBR1 IGF1 BMP4 SIAH2 GSTP1 CFLAR ZMYND11 HTT SCG2 PSME3 ITGA6

Further genes annotated to more specific terms (33):
SFRP2 KLF4 TERT LOC720054 FAIM2 TMBIM1 BRCA1 FAIM PEA15 ICAM1 RNF34 LOC708234 IL1B FGB RFFL TNF CASP8 LOC114669859 SERPINE1 MAPK7 HMOX1 UNC5B FGA FGG CSF2
GSK3B PF4 GATA1 IFI6 MCL1 RAD51D DDX3X GPX1

Identifier: GO:2001237
Synonyms: negative regulation of extrinsic apoptotic signalling pathway
Parent terms: is a negative regulation of apoptotic signaling pathway; is a regulation of extrinsic apoptotic signaling pathway
Regulates: negatively regulates extrinsic apoptotic signaling pathway
Child terms with annotated genes: negative regulation of extrinsic apoptotic signaling pathway via death domain receptors (23); negative regulation of death-inducing signaling complex assembly (1); negative regulation of extrinsic apoptotic signaling pathway in absence of ligand (13)
